Echinococcosis
Homo sapiens, Harmonizome dataset DisGeNET Gene-Disease Associations

A parasitic helminthiasis infectious disease that involves parasitic infection of humans and domestic animals caused by the larval stages of tapeworms of the genus Echinococcus in the liver, lungs, spleen, brain, heart and kidneys. (Human Disease Ontology, DOID_1496)

Link: https://www.disgenet.org/browser/0/1/0/C0152068
Set type: disease
Association: gene-disease associations curated from genetic association studies
Measurement: genetic association by data aggregation from genome-wide association and other genetic association studies

Genes (56):
- ACTB (actin beta)
- ALB (albumin)
- AZIN2 (antizyme inhibitor 2)
- CD274 (CD274 molecule)
- CRISP2 (cysteine rich secretory protein 2)
- CTNNB1 (catenin beta 1)
- CYP1A1 (cytochrome P450 family 1 subfamily A member 1)
- EDNRB (endothelin receptor type B)
- EGFR (epidermal growth factor receptor)
- EPC1 (enhancer of polycomb 1)
- FLNB (filamin B)
- GADL1 (GAD like acidic amino acid decarboxylase 1)
- GSTK1 (glutathione S-transferase kappa 1)
- HBB (hemoglobin subunit beta)
- HLA-DPB1 (major histocompatibility complex, class II, DP beta 1)
- HLA-DQB1 (major histocompatibility complex, class II, DQ beta 1)
- HLA-DRB1 (major histocompatibility complex, class II, DR beta 1)
- HLA-G (major histocompatibility complex, class I, G)
- IFNG (interferon gamma)
- IL10 (interleukin 10)
- IL17A (interleukin 17A)
- IL1B (interleukin 1 beta)
- IL2 (interleukin 2)
- IL23A (interleukin 23 subunit alpha)
- IL4 (interleukin 4)
- IL5 (interleukin 5)
- IL6 (interleukin 6)
- IL9 (interleukin 9)
- IRF4 (interferon regulatory factor 4)
- KLF4 (KLF transcription factor 4)
- KLRC4-KLRK1 (KLRC4-KLRK1 readthrough)
- KLRK1 (killer cell lectin like receptor K1)
- LBR (lamin B receptor)
- MICA (MHC class I polypeptide-related sequence A)
- MT-CO1 (mitochondrially encoded cytochrome c oxidase I)
- MT-CYB (mitochondrially encoded cytochrome b)
- NXF1 (nuclear RNA export factor 1)
- PPP1R2C (PPP1R2 family member C)
- PRSS55 (serine protease 55)
- SEC14L2 (SEC14 like lipid binding 2)
- SLCO6A1 (solute carrier organic anion transporter family member 6A1)
- SMAD7 (SMAD family member 7)
- SMUG1 (single-strand-selective monofunctional uracil-DNA glycosylase 1)
- SPZ1 (spermatogenic leucine zipper 1)
- TAP1 (transporter 1, ATP binding cassette subfamily B member)
- TAP2 (transporter 2, ATP binding cassette subfamily B member)
- TF (transferrin)
- TGFB1 (transforming growth factor beta 1)
- THBS1 (thrombospondin 1)
- TIGIT (T cell immunoreceptor with Ig and ITIM domains)
- TLR2 (toll like receptor 2)
- TLR4 (toll like receptor 4)
- TNF (tumor necrosis factor)
- TNFRSF8 (TNF receptor superfamily member 8)
- TNFSF8 (TNF superfamily member 8)
- USO1 (USO1 vesicle transport factor)
